GO term: regulation of skeletal muscle cell differentiation
Species: Homo sapiens
Database: Gene Ontology annotations
Description: Any process that modulates the frequency, rate or extent of skeletal muscle cell differentiation.
Identifier: GO:2001014
Parent terms: is a regulation of cell differentiation
Regulates: regulates skeletal muscle cell differentiation
Child terms with annotated genes: regulation of skeletal muscle fiber differentiation (3); negative regulation of skeletal muscle cell differentiation (7); positive regulation of skeletal muscle cell differentiation (9)
Aspect: biological process
Evidence codes: IBA biological aspect of ancestor; IEA electronic annotation; IMP mutant phenotype; ISS sequence or structural similarity

Genes annotated directly (6):
- DDX17 (DEAD-box helicase 17): involved in, IMP PMID:17011493
- KLHL41 (kelch like family member 41): involved in, IBA
- NR1D2 (nuclear receptor subfamily 1 group D member 2): involved in, ISS; IEA
- UQCC2 (ubiquinol-cytochrome c reductase complex assembly factor 2): involved in, ISS
- SIX1 (SIX homeobox 1): involved in, IEA
- DDX5 (DEAD-box helicase 5): involved in, ISS

Further genes annotated to more specific terms (16):
- AKIRIN1 (akirin 1)
- BMAL1 (basic helix-loop-helix ARNT like 1)
- CYP26B1 (cytochrome P450 family 26 subfamily B member 1)
- EPHB1 (EPH receptor B1)
- GPC1 (glypican 1)
- KAT8 (lysine acetyltransferase 8)
- MCUB (mitochondrial calcium uniporter dominant negative subunit beta)
- MEF2C (myocyte enhancer factor 2C)
- MIR1-1 (microRNA 1-1)
- MSTN (myostatin)
- MYOCD (myocardin)
- RBM24 (RNA binding motif protein 24)
- S100B (S100 calcium binding protein B)
- SIRT2 (sirtuin 2)
- SIX4 (SIX homeobox 4)
- TBX1 (T-box transcription factor 1)
